GO term: lamin binding
Species: Gallus gallus
Database: Gene Ontology annotations
Description: Binding to lamin; any of a group of intermediate-filament proteins that form the fibrous matrix on the inner surface of the nuclear envelope.
Identifier: GO:0005521
Parent terms: is a protein binding
Aspect: molecular function
Evidence codes: IEA electronic annotation

Genes annotated directly: enables, IEA (6):
SUN2, PLCB1, AKAP8L, PKP1, SHMT1, SUN1
